# Abnormal CD8-positive, Alpha-Beta T Cell Differentiation MP:0008080

Organism: Mus musculus
Source: Enrichr library MGI Mammalian Phenotype Level 4 2024
Set type: genes associated with a phenotype
Resource: http://www.informatics.jax.org/

Genes (32):
Atm, Cd3e, Cd8a, Cd8b1, Ciita, Ctsl, Dock2, Dock8, Ets1, Ikbkb, Il15, Il2rb, Inpp5d, Lck, Lmbr1l, Nfkb2, Prkdc, Ptger1, Ptpn6, Ptprc, Rag1, Rasgrp1, Rorc, Runx3, Sash3,
Stat1, Themis, Vav1, Xrcc5, Zap70, Zbtb1, Zfp335
